sterol transporter activity (GO:0015248)
Drosophila melanogaster, FlyEnrichr library GO Molecular Function 2018

Set type: genes annotated to a Gene Ontology molecular function

Genes (15):
CG31121 CG3164 CG3860 CG31689 CG17646 w CG5853 CG9664 CG32091 CG4822 Orp8 st CG9663 Atet Osbp
